microRNA set: PLAGL2
Species: Homo sapiens
Database: miEAA, miRTarBase mature

microRNAs (189):
hsa-miR-548bb-5p, hsa-miR-6735-5p, hsa-miR-4740-5p, hsa-miR-6738-5p, hsa-miR-4500, hsa-miR-3689b-3p, hsa-miR-34b-3p, hsa-miR-766-3p, hsa-miR-185-5p, hsa-miR-423-5p, hsa-miR-192-5p, hsa-miR-1255a, hsa-miR-3613-3p, hsa-miR-7843-5p, hsa-miR-7162-3p, hsa-miR-218-2-3p, hsa-miR-943, hsa-miR-548f-5p, hsa-miR-548as-5p, hsa-miR-1273h-5p, hsa-miR-1914-3p, hsa-miR-149-3p, hsa-miR-6856-5p, hsa-miR-1269b, hsa-miR-3650,
hsa-miR-138-5p, hsa-miR-4306, hsa-miR-6734-5p, hsa-miR-548y, hsa-miR-3184-5p, hsa-miR-4311, hsa-miR-671-5p, hsa-miR-548q, hsa-miR-6732-5p, hsa-miR-1233-5p, hsa-miR-4534, hsa-miR-484, hsa-miR-513a-5p, hsa-miR-4283, hsa-miR-6716-5p, hsa-miR-4762-3p, hsa-miR-4468, hsa-let-7e-5p, hsa-miR-20b-5p, hsa-miR-1255b-5p, hsa-miR-98-5p, hsa-miR-6831-5p, hsa-miR-548au-5p, hsa-miR-545-5p, hsa-miR-548ar-5p,
hsa-miR-4427, hsa-miR-31-5p, hsa-miR-1269a, hsa-miR-3155b, hsa-miR-522-3p, hsa-miR-570-3p, hsa-miR-182-5p, hsa-miR-6780a-5p, hsa-miR-548ay-5p, hsa-miR-145-5p, hsa-miR-548ab, hsa-miR-3681-3p, hsa-miR-8062, hsa-miR-3134, hsa-miR-548j-5p, hsa-miR-30e-5p, hsa-miR-203a-3p, hsa-miR-548d-5p, hsa-miR-548a-5p, hsa-miR-1321, hsa-miR-335-5p, hsa-miR-3689a-3p, hsa-miR-6880-5p, hsa-miR-6134, hsa-miR-548w,
hsa-miR-3665, hsa-miR-17-5p, hsa-miR-7-5p, hsa-miR-6778-5p, hsa-miR-216a-3p, hsa-miR-4436b-3p, hsa-let-7c-5p, hsa-miR-6883-5p, hsa-miR-548am-5p, hsa-miR-4649-3p, hsa-miR-1288-3p, hsa-miR-7106-5p, hsa-miR-548ap-5p, hsa-miR-548ad-5p, hsa-miR-4632-5p, hsa-miR-4680-3p, hsa-miR-6785-5p, hsa-miR-6758-5p, hsa-miR-559, hsa-miR-4736, hsa-miR-892a, hsa-miR-20a-5p, hsa-let-7i-5p, hsa-miR-548h-5p, hsa-miR-553,
hsa-miR-548n, hsa-miR-6085, hsa-miR-766-5p, hsa-miR-5189-3p, hsa-miR-296-3p, hsa-miR-613, hsa-miR-4644, hsa-miR-548c-5p, hsa-miR-548i, hsa-miR-15b-3p, hsa-miR-1228-3p, hsa-miR-2278, hsa-miR-3616-3p, hsa-miR-6721-5p, hsa-miR-3190-3p, hsa-miR-4756-5p, hsa-miR-548o-5p, hsa-miR-126-3p, hsa-miR-6879-5p, hsa-miR-30b-5p, hsa-miR-552-3p, hsa-miR-1-3p, hsa-miR-27b-3p, hsa-miR-8082, hsa-miR-4437,
hsa-miR-634, hsa-miR-6809-5p, hsa-miR-502-5p, hsa-miR-4796-3p, hsa-miR-134-5p, hsa-miR-583, hsa-miR-6799-5p, hsa-miR-27a-3p, hsa-miR-548ak, hsa-miR-6828-5p, hsa-miR-106b-5p, hsa-miR-3155a, hsa-miR-30b-3p, hsa-miR-4711-3p, hsa-miR-7854-3p, hsa-miR-577, hsa-miR-4739, hsa-miR-132-3p, hsa-miR-30c-5p, hsa-miR-3927-3p, hsa-miR-5192, hsa-miR-595, hsa-miR-206, hsa-miR-5194, hsa-miR-6813-5p,
hsa-miR-759, hsa-miR-3689c, hsa-let-7f-5p, hsa-miR-93-5p, hsa-miR-3118, hsa-let-7a-5p, hsa-miR-6779-5p, hsa-let-7g-5p, hsa-miR-4728-5p, hsa-miR-548aq-5p, hsa-miR-6851-5p, hsa-miR-184, hsa-let-7b-5p, hsa-miR-30a-5p, hsa-miR-24-3p, hsa-miR-1246, hsa-miR-5195-3p, hsa-miR-212-3p, hsa-miR-4650-3p, hsa-miR-122-5p, hsa-miR-215-5p, hsa-miR-128-3p, hsa-miR-5187-3p, hsa-miR-3925-3p, hsa-miR-548ae-5p,
hsa-miR-224-3p, hsa-miR-548b-5p, hsa-let-7d-5p, hsa-miR-1276, hsa-miR-4710, hsa-miR-4458, hsa-miR-6079, hsa-miR-30d-5p, hsa-miR-7845-5p, hsa-miR-205-5p, hsa-miR-519d-3p, hsa-miR-3689d, hsa-miR-545-3p, hsa-miR-4496
